# fructose-2,6-bisphosphate 2-phosphatase activity (GO:0004331)

Organism: Mus musculus
Source: miEAA, GO Annotations indirect mature

microRNAs (7):
mmu-miR-136-5p, mmu-miR-15a-5p, mmu-miR-181b-5p, mmu-miR-1929-5p, mmu-miR-324-3p, mmu-miR-335-5p, mmu-miR-377-3p
